Organism: Homo sapiens
Source: ChIP-Atlas target genes
Method: ChIP-seq peaks within 1 kb of the transcription start site, averaged over public experiments; at most 1,000 genes are listed

Genes ranked by mean peak score (112):
- CYP4F11 (cytochrome P450 family 4 subfamily F member 11)
- CYP2D6 (cytochrome P450 family 2 subfamily D member 6 (gene/pseudogene))
- TTC1 (tetratricopeptide repeat domain 1)
- CASC3 (CASC3 exon junction complex subunit)
- STAT6 (signal transducer and activator of transcription 6)
- CATSPERG (catsper channel auxiliary subunit gamma)
- ZNF829 (zinc finger protein 829)
- ZNF568 (zinc finger protein 568)
- SPACA6 (sperm acrosome associated 6)
- ARFGEF2 (ARF guanine nucleotide exchange factor 2)
- ACTN2 (actinin alpha 2)
- ERAP1 (endoplasmic reticulum aminopeptidase 1)
- BRD7 (bromodomain containing 7)
- ZNF773 (zinc finger protein 773)
- ZNF233 (zinc finger protein 233)
- WASF2 (WASP family member 2)
- ZNF790 (zinc finger protein 790)
- COL6A1 (collagen type VI alpha 1 chain)
- SPRING1 (SREBF pathway regulator in golgi 1)
- RNFT2 (ring finger protein, transmembrane 2)
- TEX19 (testis expressed 19)
- LGR6 (leucine rich repeat containing G protein-coupled receptor 6)
- ECE1 (endothelin converting enzyme 1)
- ZNF383 (zinc finger protein 383)
- ZCCHC24 (zinc finger CCHC-type containing 24)
- SCN1B (sodium voltage-gated channel beta subunit 1)
- GPR137 (G protein-coupled receptor 137)
- TMEM98 (transmembrane protein 98)
- ZNF345 (zinc finger protein 345)
- PTPRU (protein tyrosine phosphatase receptor type U)
- PLK5 (polo like kinase 5 (inactive))
- ZNF527 (zinc finger protein 527)
- DLGAP3 (DLG associated protein 3)
- NOD2 (nucleotide binding oligomerization domain containing 2)
- CIC (capicua transcriptional repressor)
- POLR2J3 (RNA polymerase II subunit J3)
- GBA1 (glucosylceramidase beta 1)
- IDS (iduronate 2-sulfatase)
- HOXB13 (homeobox B13)
- ASGR2 (asialoglycoprotein receptor 2)
- MTO1 (mitochondrial tRNA translation optimization 1)
- SLC35E2B (solute carrier family 35 member E2B)
- ZSCAN22 (zinc finger and SCAN domain containing 22)
- ZNF850 (zinc finger protein 850)
- RASD2 (RASD family member 2)
- RAB7B (RAB7B, member RAS oncogene family)
- ZNF585A (zinc finger protein 585A)
- SRFBP1 (serum response factor binding protein 1)
- DVL2 (dishevelled segment polarity protein 2)
- RSPH4A (radial spoke head component 4A)
- SPDYE14 (speedy/RINGO cell cycle regulator family member E14)
- SPDYE10 (speedy/RINGO cell cycle regulator family member E10)
- ADAMTS10 (ADAM metallopeptidase with thrombospondin type 1 motif 10)
- CPN2 (carboxypeptidase N subunit 2)
- RRN3 (RNA polymerase I transcription factor RRN3)
- CEP192 (centrosomal protein 192)
- CADM4 (cell adhesion molecule 4)
- TSHZ2 (teashirt zinc finger homeobox 2)
- ZNF827 (zinc finger protein 827)
- PLA2G7 (phospholipase A2 group VII)
- CA11 (carbonic anhydrase 11 (inactive))
- PRDM6 (PR/SET domain 6)
- NDUFA2 (NADH:ubiquinone oxidoreductase subunit A2)
- IK (IK cytokine)
- RND1 (Rho family GTPase 1)
- ZNF71 (zinc finger protein 71)
- SOX8 (SRY-box transcription factor 8)
- LMF1 (lipase maturation factor 1)
- CIPC (CLOCK interacting pacemaker)
- ZYG11B (zyg-11 family member B, cell cycle regulator)
- FOXK1 (forkhead box K1)
- MDGA1 (MAM domain containing glycosylphosphatidylinositol anchor 1)
- HDDC2 (HD domain containing 2)
- SMAP2 (small ArfGAP2)
- PTPRZ1 (protein tyrosine phosphatase receptor type Z1)
- PHLDB3 (pleckstrin homology like domain family B member 3)
- NECAB2 (N-terminal EF-hand calcium binding protein 2)
- NOL6 (nucleolar protein 6)
- ZNF420 (zinc finger protein 420)
- TSC22D3 (TSC22 domain family member 3)
- NCBP2L (nuclear cap binding protein subunit 2 like)
- ZNF585B (zinc finger protein 585B)
- SELL (selectin L)
- ZNF529 (zinc finger protein 529)
- TGM2 (transglutaminase 2)
- CHD4 (chromodomain helicase DNA binding protein 4)
- ARSA (arylsulfatase A)
- DLL3 (delta like canonical Notch ligand 3)
- WSCD1 (WSC domain sialate O sulfotransferase 1)
- METTL16 (methyltransferase 16, RNA N6-adenosine)
- PAXBP1 (PAX3 and PAX7 binding protein 1)
- HEXA (hexosaminidase subunit alpha)
- ZNF565 (zinc finger protein 565)
- ZNF146 (zinc finger protein 146)
- KAT8 (lysine acetyltransferase 8)
- ADGRG1 (adhesion G protein-coupled receptor G1)
- UBE2QL1 (ubiquitin conjugating enzyme E2 QL1)
- BASP1 (brain abundant membrane attached signal protein 1)
- STX16 (syntaxin 16)
- ZNF358 (zinc finger protein 358)
- CCDC187 (coiled-coil domain containing 187)
- DEDD (death effector domain containing)
- GAGE2C (G antigen 2C)
- GAGE2B (G antigen 2B)
- GAGE2A (G antigen 2A)
- ATXN7L2 (ataxin 7 like 2)
- MCOLN1 (mucolipin TRP cation channel 1)
- SCAMP5 (secretory carrier membrane protein 5)
- SNX8 (sorting nexin 8)
- ERRFI1 (ERBB receptor feedback inhibitor 1)
- ZNF566 (zinc finger protein 566)
- COQ8B (coenzyme Q8B)

Factor: ZNF791 (zinc finger protein 791)
